PMC7614775-EMS178742-supplement-Proteomics Table 1.pdf-250-CSK CSK
Homo sapiens, Enrichr library Rummagene kinases

Study: PMC7614775
Set type: gene sets mined from supplementary tables of open-access papers
Resource: https://rummagene.com/

Genes (53):
- ADGRE1 (adhesion G protein-coupled receptor E1)
- BIRC6 (baculoviral IAP repeat containing 6)
- CAND1 (cullin associated and neddylation dissociated 1)
- CHM (CHM Rab escort protein)
- EAF1 (ELL associated factor 1)
- EIF4G3 (eukaryotic translation initiation factor 4 gamma 3)
- FRY (FRY microtubule binding protein)
- GMDS (GDP-mannose 4,6-dehydratase)
- HERC4 (HECT and RLD domain containing E3 ubiquitin protein ligase 4)
- IMPA2 (inositol monophosphatase 2)
- IRAK2 (interleukin 1 receptor associated kinase 2)
- ITGA4 (integrin subunit alpha 4)
- LANCL1 (LanC like glutathione S-transferase 1)
- LENG9 (leukocyte receptor cluster member 9)
- LRWD1 (leucine rich repeats and WD repeat domain containing 1)
- METTL16 (methyltransferase 16, RNA N6-adenosine)
- MKLN1 (muskelin 1)
- MTERF4 (mitochondrial transcription termination factor 4)
- MYLK (myosin light chain kinase)
- NIPBL (NIPBL cohesin loading factor)
- NLRC4 (NLR family CARD domain containing 4)
- NUP98 (nucleoporin 98 and 96 precursor)
- OSBPL11 (oxysterol binding protein like 11)
- PAPOLA (poly(A) polymerase alpha)
- PARP14 (poly(ADP-ribose) polymerase family member 14)
- PASK (PAS domain containing serine/threonine kinase)
- PCM1 (pericentriolar material 1)
- PGK1 (phosphoglycerate kinase 1)
- POLE (DNA polymerase epsilon, catalytic subunit)
- PRPF6 (pre-mRNA processing factor 6)
- PSAT1 (phosphoserine aminotransferase 1)
- PSMG2 (proteasome assembly chaperone 2)
- RESF1 (retroelement silencing factor 1)
- RIN1 (Ras and Rab interactor 1)
- RIPK3 (receptor interacting serine/threonine kinase 3)
- RNH1 (ribonuclease/angiogenin inhibitor 1)
- RPS6 (ribosomal protein S6)
- RSF1 (remodeling and spacing factor 1)
- SAYSD1 (SAYSVFN motif domain containing 1)
- SP100 (SP100 nuclear body protein)
- SPAST (spastin)
- STAT5A (signal transducer and activator of transcription 5A)
- STXBP5 (syntaxin binding protein 5)
- SUGP2 (SURP and G-patch domain containing 2)
- TACC1 (transforming acidic coiled-coil containing protein 1)
- TAPBP (TAP binding protein)
- TRAF1 (TNF receptor associated factor 1)
- TSLIG3B (tRNA splicing ligase complex subunit 3B)
- USP4 (ubiquitin specific peptidase 4)
- VWA5A (von Willebrand factor A domain containing 5A)
- XRCC5 (X-ray repair cross complementing 5)
- ZNF318 (zinc finger protein 318)
- ZNF609 (zinc finger protein 609)
